# decreased respiratory epithelial sodium ion transmembrane transport

Organism: Mus musculus
Source: Mouse Genome Informatics, Mammalian Phenotype annotations of single-gene genotypes

decrease in the directed movement of sodium ions from one side of the respiratory epithelial cell membrane to the other

Genes whose perturbation gives this phenotype (2):
- Scnn1g (sodium channel, nonvoltage-gated 1 gamma): Scnn1g<tm1Bhk>/Scnn1g<tm1Bhk> PMID:9788978
- Cftr (CF transmembrane conductance regulator): Cftr<tm1Cam>/Cftr<tm1Cam> PMID:7685652; Cftr<tm1Unc>/Cftr<tm1Unc> PMID:15246977; Cftr<tm3Hgu>/Cftr<tm3Hgu> PMID:8605891

Identifier: MP:0014182
Parent terms: is a abnormal respiratory epithelial sodium ion transmembrane transport
